DGIdb Drug Targets 2026
Organism: Homo sapiens
Source: Harmonizome
Sets of proteins targeted by drugs by data aggregation

## ANTI-TIM3 MONOCLONAL ANTIBODY LY3321367
Genes: HAVCR2

## SDZ-216525
Genes: HTR1A

## EXAMPLE 184 [WO2014186035]
Genes: IDO2

## IMC-1C11
Genes: KDR

## COMPOUND 15 [PMID: 22017539]
Genes: MMP13

## [11C]DTBZ
Genes: SLC18A2

## (±)-CIS-H2-PAT
Genes: HRH1

## [ILE5,TRP23]PTHRP-(3-36) (HUMAN)
Genes: PTH2R, PTH1R

## IRSOGLADINE MALEATE
Genes: POLI

## 5-OXO-C20:3
Genes: OXER1

## HUMANIZED SMART ANTI-IL-12 ANTIBODY
Genes: IL12A, IL12B

## SAM68 MODULATOR CWP232291
Genes: CTNNB1

## COMPOUND 2F [PMID: 17532216]
Genes: GRM1

## BENZYL CAFFEATE
Genes: TTR

## MRS2179
Genes: P2RY1

## INSULIN PURIFIED BEEF
Genes: INSR

## COMPOUND 27F [PMID: 25625617]
Genes: TTK

## [ALA31,AIB32]NPY (PIG)
Genes: NPY4R, NPY1R, NPY5R, NPY2R

## CRYPTENAMINE ACETATES
Genes: CHRM5

## NIALAMIDE
Genes: MAOB, MAOA, KDM4E, EHMT2, CYP3A4

## HEPARIN CALCIUM
Genes: LDLR, SERPINC1

## MRS2690
Genes: P2RY14

## COMPOUND 1A [PMID: 15055993]
Genes: MMP9

## COMPOUND 8G [PMID: 21444206]
Genes: GPR119

## PHOTOSENSITIZING AGENT
Genes: FGF2, DDIT3, HSPA4

## Α-MSH
Genes: MC5R, MC1R, MC3R, MC4R

## [D-PHE6, STAT13, LEU14]BN(6-14)
Genes: GRPR

## [ΒALA8]NEUROKININ A-(4-10)
Genes: TACR2

## ECTODYSPLASIN A2
Genes: EDA2R

## THYMIDINE MONOPHOSPHATE
Genes: TYMS

